LUCAT1 (Homo sapiens): relations recorded in curated interaction databases

LUCAT1 interacts with ACTB (BioGRID) [PMID 30690837]; CALML5 (BioGRID) [PMID 30690837]; EEF1A1 (BioGRID) [PMID 30690837]; ENO1 (BioGRID) [PMID 30690837]; GSDMA (BioGRID) [PMID 30690837]; H1-6 (BioGRID) [PMID 30690837]; H4C1 (BioGRID) [PMID 30690837]; HSPB1 (BioGRID) [PMID 30690837]; IGLC2 (BioGRID) [PMID 30690837]; LDHC (BioGRID) [PMID 30690837]; LGALS7 (BioGRID) [PMID 30690837]; LGALS7B (BioGRID) [PMID 30690837]; PRDX1 (BioGRID) [PMID 30690837]; RPS27A (BioGRID) [PMID 30690837]; RPS5 (BioGRID) [PMID 30690837]; S100A9 (BioGRID) [PMID 30690837]; UBA52 (BioGRID) [PMID 30690837]; UBB (BioGRID) [PMID 30690837]; UBC (BioGRID) [PMID 30690837]; YWHAG (BioGRID) [PMID 30690837].